positive regulation of axon extension involved in regeneration
Caenorhabditis elegans, Gene Ontology annotations

Any process that activates, maintains or increases the rate of axon extension involved in regeneration.

Identifier: GO:0048691
Synonyms: up regulation of axon extension involved in regeneration; up-regulation of axon extension involved in regeneration; upregulation of axon extension involved in regeneration
Parent terms: is a positive regulation of axon extension; is a positive regulation of sprouting of injured axon
Regulates: positively regulates axon extension involved in regeneration
Aspect: biological process
Evidence codes: IMP mutant phenotype

Genes annotated directly (9):
- cebp-1 (CCAAT/enhancer-binding protein homolog 1): involved in, IMP PMID:19737525; IMP (occurs in motor neuron) PMID:26484536; IMP PMID:31417366
- dlk-1 (Mitogen-activated protein kinase kinase kinase dlk-1): involved in, IMP PMID:19737525
- ets-4 (Transcription factor ets-4): involved in, IMP (occurs in motor neuron) PMID:26484536
- ima-3 (Importin subunit alpha-3): involved in, IMP PMID:31417366
- mak-2 (MAP kinase-activated protein kinase mak-2): involved in, IMP PMID:19737525; IMP (happens during WBls:0000109; occurs in GABAergic neuron) PMID:21670305
- mek-1 (Dual specificity mitogen-activated protein kinase kinase mek-1): involved in, IMP (happens during WBls:0000109; occurs in GABAergic neuron) PMID:21670305
- mkk-4 (MAP kinase kinase mkk-4): involved in, IMP PMID:19737525
- mlk-1 (Mitogen-activated protein kinase kinase kinase mlk-1): involved in, IMP (happens during WBls:0000109; occurs in GABAergic neuron) PMID:21670305
- pmk-3 (Mitogen-activated protein kinase pmk-3;mitogen-activated protein kinase): involved in, IMP PMID:19737525
